# PMC9338292-41467 2022 32098 MOESM8 ESM.xlsx-HEXIM1 Up-Supplementary Data5 Genes Differentially Expressed With HEXIM1 Knockdown

Organism: Homo sapiens
Source: Enrichr library Rummagene signatures
Set type: gene sets mined from supplementary tables of open-access papers
Resource: https://rummagene.com/

Labelled up (1499):
METRNL, PPP1R15A, CRYAB, NES, KLHL24, ACP3, IRF5, FBXO3, UBE2H, KRT23, LURAP1L, CEACAM5, ANKFN1, DHRS3, FZD7, ABCA2, ACKR2, ZC3H6, FAM131A, CPXM2, IGF2BP3, CD24, FNBP1, HTR1D, TGFA,
COBL, SECISBP2, SVIL, CAB39L, ADCY9, IL38, ID4, GAN, NOXA1, SPTBN5, AQP9, ARRDC3, ABLIM3, NAALADL2, MAFB, KDM5B, KRT1, KCNK15, ARHGEF10L, CNTN3, CSGALNACT1, EPB41L4A, KRT6C, PLAUR, ANXA1,
DSP, EVPL, SLC52A1, ARHGAP30, SYNJ2BP, HYAL1, RASSF5, SIRT7, SYNE4, CBARP, MSX2, SPRR1B, DOK4, PARD6B, APOBEC3G, CTIF, KMT5C, GPSM1, GGT1, RALGPS2, SYT17, PLCB4, TRIM16, PLEKHA8, ADAMTS9,
STRADB, CLCF1, GCC2, DYRK1B, UBE2J1, ARL6IP5, MVP, VILL, DGAT2, HM13, LMF1, AMMECR1, SESTD1, CYRIA, TRIM16L, ALPK3, ESRP2, MAL, PHYHIP, PWWP2B, MYH14, HES2, VWA5A, LRRC37A, SERPINB3,
DSC1, ASTN1, LY6D, CXCL16, CLIP1, TIAM2, TCTA, MPZL3, SPOCK1, CRB3, DYNLT3, RHOF, LYRM1, TMEM254, H2AC8, YPEL2, APOBEC3F, KIF26A, PADI1, FOXP3, APBA1, LRRN1, QRICH2, ATP10B, SOCS6,
LCE1F, CMYA5, FCHO2, FAM219B, STXBP6, PLA2G2F, RAB15, CCDC146, AKAP13, RAB11FIP1, FA2H, SLC2A10, PCDH9, TNFRSF10A, DCP2, DUSP16, FAM222B, IGIP, CLN3, SKIL, CCDC186, ADGRE2, PAIP2B, SLC35F4, ABCA12,
SPATA2L, LCE3B, CACFD1, KRT19, GADD45A, FICD, TXK, EPHB3, TSPAN15, MYO3B, LRRC4, ZBTB34, SLC37A2, ICA1, LY6G6C, ALDH3B1, LCE3D, LEMD1, CLDN4, FBXO32, GABARAP, SHC2, SPRR1A, EPHX3, PLD1,
DUSP10, EPHB2, PAQR7, SUSD1, ANKRD2, PAM, RORA, CRABP2, TESMIN, DCUN1D3, MACC1, OSCP1, PLA2G4C, GLI2, ATP12A, IL36RN, CORO6, AVIL, CTNNBIP1, ZBTB7B, ENDOD1, TLR6, CKB, PAQR5, ANK3,
TET3, KANK1, ID1, ISG20, CEBPD, PTK6, HR, NKPD1, SLC49A3, RNF217, KRT4, SPRR2B, TMEM79, PSCA, VPS4B, EXOC6, TM7SF2, LIMK2, P3H4, NFATC2, CLDN1, SLC4A5, BTN2A1, GABRE, NOCT,
KRT9, SDR9C7, EPS8L1, RAB25, YOD1, ETHE1, SGSM1, ULK1, TMEM41A, MMP10, RHCG, ICAM1, TPPP, OTUB2, TSPAN1, GSTT1, BNIPL, KDM4B, PLAAT3, SYNGR2, CCDC80, DOCK3, SLC16A13, CLDN23, TMEM80,
AHNAK2, WIPI1, EFR3B, HBP1, SACK1E, H2AJ, RHPN2, SCNN1G, CATSPERG, LCE3C, MCOLN1, ZBTB5, SSH3, CLIC4, LRRC56, FAM151B, LAYN, INTU, ATF7IP, PWWP3B, PLPP6, SESN1, ADGRF1, H2AC25, TAC1,
TMEM139, P4HTM, TMEM86A, UNC5B, ZNF880, IRF6, RNF38, CRY2, KDM3A, MGAT4A, CRNN, TECPR1, TPRG1, POF1B, MUC3B, S100A7A, NCCRP1, NRXN3, HCAR2, PGLYRP3, USP54, PLXDC2, ATG14, ANO8, RNF208,
TAGLN, MARCHF7, SLC27A2, PSG4, LCE6A, LLGL2, PARM1, ATP2C2, PLEKHM3, DDX3Y, HID1, SLC6A14, ZNF251, BTN2A3P, SPRR2A, SMURF1, STX11, FADS3, FKBP1B, ZBTB46, TRIM2, CBX6, UPK2, HMOX1, MYO5B,
LYPD3, PDZK1IP1, NOL3, GGA1, GGTLC1, ENTREP1, ADAMTS15, NFKB2, ALOXE3, ZFP36, PLEKHA7, GGTLC2, PEDS1, YPEL5, NANOS1, FAXDC2, OSBP2, MMP15, CTSD, PKD1L2, RNF11, CCDC149, ALPL, VSIR, ZNF471,
TP53INP1, DOP1B, ATF3, SLC12A6, LDAF1, LIPH, TSPAN12, CYP1A1, SRMS, ACSL1, IDS, TNIP1, DUOXA1, TIPE3, SPOCD1, KRT24, HOPX, TRIM17, NATD1, BTN2A2, EGR3, RPTN, MATCAP2, ZSWIM8, PGPEP1,
EME2, SAT1, ECM1, PRRG4, CDH16, SIDT2, STK40, CDKN1C, BTBD9, IRAG1, ADAMTS14, USP6NL, EIF4E3, RASA1, IL34, DBNDD1, AFF1, CLDN16, CALCOCO1, TADA2B, MFAP3L, ACER1, TECTA, RHPN2P1, CHIC2,
MORN3, ZNF878, CDC42BPG, ZFHX2, VIPR1, ACOT11, RGS2, ADAMTSL4, KIF13B, ATOSB, SHANK2, APOBEC3D, NAPB, AMPD3, SH3KBP1, GUCY1B1, PLBD1, USP2, LCN2, MYL9, TMC6, ASS1, ANKRD37, TRABD2B, CTSV,
SERPINB2, MARCHF3, KRT15, GIPR, VGLL3, KDM6B, MGAM, GRIN1, AKTIP, TMEM253, KLK6, TP53INP2, LMO7, USP53, DHDH, SLC67A1, TMPRSS4, STN1, PIK3IP1, ACP7, ACER2, POLD4, SASH1, PODNL1, QPCT,
APCDD1, CCDC69, H2BC13, KCNJ11, CIART, JMY, CPEB2, DEFB1, ANXA9, CA11, IER5, PLEKHA6, SERPINB7, PTPRM, ARHGAP28, ARHGAP27, SLC29A3, IGFL3, ARHGAP40, MAL2, CLN8, KLK11, SPINK6, SLC66A1, DBP,
PCDHGB6, HYCC2, RASD1, PALD1, PPP2R2C, KRT81, SP6, SIPA1L2, CMKLR2, SERPINB1, PROM2, ITPKC, FUT2, LIF, CYSRT1, HPGD, IL33R, SULT2B1, RAD54L2, STX12, ENDOU, IL17RE, BCL6, SOD3, SPTSSB,
GSDMA, SLC25A42, ENPP5, NTN4, NFKBIZ, ALDH1A3, DAPK1, SPATA18, CRYM, KAT2B, ZNF365, DPP4, RUBCN, KRT6B, TMEM132A, ARAP2, ADAP1, INSIG1, LIG4, TMBIM1, GCHFR, CYP4B1, ATP6V0A1, KCTD11, SOX9,
SPRR3, ATAD3C, GSN, FIG4, IRX3, LAMA2, ZDHHC11, S100A9, FGD2, ZNF524, ABCD1, ATP6V0E1, QPRT, CALHM5, TNNT2, AMN1, P2RY6, BHLHE40, TNFRSF10D, HCAR3, LGI2, NPAS2, BFSP1, RNF39, PRSS22,
VGF, PIP5KL1, CST6, KALRN, KRTDAP, CASZ1, PROS1, CXXC5, MXD1, HES5, ARC, MAST4, FBXL16, GGT6, HSD3B7, DSCAM, VLDLR, SEMA7A, TMEM184A, PMAIP1, OVCH2, MAP6D1, LMNTD2, TMEM170B, STARD10,
LBX2, NEB, ANXA11, SLC35D2, AMN, DEGS2, S100A7, DISP1, RHOV, TMEM40, AP5Z1, TIAM1, MYCN, LCE1B, BEND7, ID2, GABARAPL3, ATP6V1G1, DNAJC27, TMEM47, S100A4, JUP, PAFAH2, FGF11, POMT1,
SERPINB12, CPEB4, FXYD3, PBXIP1, MKRN2OS, UPK3B, SPTAN1, ARHGEF4, CYB5R1, GGT3P, DUSP8, CASKIN1, GABARAPL1, ZNF750, CBX7, RENBP, CRACDL, LIMCH1, GOLGA7, KLF4, CCND1, PRR15, RND3, ARFGEF3, PPM1H,
LIPM, GNRHR, RAP1GAP, SNED1, WNT4, SUCO, MUC16, FNIP1, ELF5, CAMSAP3, FBXL20, EPB41L4B, GBA2, MEGF6, PPFIBP2, SLC41A2, IL1R1, NIPAL2, MYO5C, MKNK2, RNF207, BTC, MUC3A, FBXW10, PLEKHA8P1,
TMC7, NEIL1, ABHD4, KLK9, SRRM3, C3, RAPGEF5, HSD17B1, GLRX, PPP1R1C, RAET1E, DUSP22, MYZAP, MITF, PLPPR2, SEMA5B, SKAP2, ELF3, WBP1L, NOXO1, ELMOD1, DNAH5, TRPM4, CPTP, PINK1,
TEC, UNC13D, SPSB1, EZR, BICDL2, FAM25G, ZFP3, RASAL1, PERP, MARCHF2, GXYLT1, BPIFC, OSBPL1A, LRATD1, HDAC5, DENND2C, TMEM45A, ULBP2, DCDC2, SH3BGRL2, LINGO2, ZNF274, PRSS8, OCLN, GAREM1,
COL22A1, NEBL, CLEC11A, CEBPA, MROH6, VASN, HIPK3, RAB9A, ATAD3A, TBL1XR1, MAGI1, ULBP3, KRT17, KYNU, CPE, STX19, KIAA0513, MALL, PMEL, GADD45B, WNK2, CMTR2, FNDC11, TMEM62, OVOL1,
DMKN, XK, RAD23B, CARD14, SQSTM1, EML1, PSAPL1, ATXN1, SAMTOR, COX7A1, NRARP, MAB21L4, TRAK2, LIPK, RNF24, TIMP2, LATS2, MAST1, ALS2CL, DNASE1, HECA, SYTL5, HOOK1, ERBB3, BTG2,
SPTBN2, CROT, BEAN1, DOK7, PITX1, ULK3, PLEKHM1, ENPP4, RNF223, CCL20, PGLYRP4, SECISBP2L, NMNAT2, TCP11L2, LRRC26, TACSTD2, PIK3C2B, FNBP1L, NBEAL2, NOTCH3, BMF, TMEM117, TLR5, PLEKHG6, EEIG1,
SSBP2, PHLPP2, RNF227, MPRIP, PSG8, KAT6B, FBXW10B, PADI2, IQSEC2, PPM1D, NCALD, PIERCE2, PCDH1, MAP3K10, GSE1, NOD2, ABCA7, TNFRSF10C, PTPRJ, B3GNT3, ADIPOR1, FRMPD1, MAP7, PPP1R3B, PEX11A,
FLVCR2, PTGES, MTSS1, DENND3, SERPINB9, MACROD1, SMIM22, HMGA2, PEDS1-UBE2V1, MFSD6, FTH1, LCE3E, BLNK, TRIM63, SH3TC2, CXADR, CDSN, FSCN2, S100A8, IL36G, SHISA4, CHP2, CACNG4, KCNG1, CEACAM6,
ENTPD7, CNGA1, ACOX1, NDRG2, ANKRD1, FAM25C, FOXO3, DHRS9, PLA2G7, SPNS2, MANSC1, CCDC159, TRAFD1, GCNT4, TLCD1, SESN2, RNF128, SORBS2, SLC52A2, FERMT2, ACVR2B, FLG2, LGALS3, DDIT3, FILIP1L,
HAL, CERT1, ZDHHC21, SCNN1B, EPPK1, NEURL1, CYP1B1, PLCXD2, FRK, LNX1, GAB1, KCNN4, XKR8, KRT7, AMZ1, ENC1, ENDOV, SMPDL3B, SLC28A3, PARD3B, ZSCAN4, SYTL4, ZNF605, PIM1, FANK1,
RESF1, RAET1G, SLC5A1, ADCY6, HS3ST1, INSR, GPNMB, GDPD3, GRHL1, FRY, TAS1R3, TPD52L1, TTC39A, HABP4, ARHGAP44, SAA2, ZDHHC11B, JUNB, RRAD, C2CD4C, SLPI, KIAA1958, TNFAIP2, PNPLA1, KRT33A,
YPEL3, VGLL1, RAB3IP, PSEN1, PLA2G4F, RAB11A, IGSF11, NPEPPS, TDRD9, ZNF185, CEACAM1, LEPROT, PCDHGB5, PTPRR, ANKRD35, ADGRG1, SHANK1, A4GALT, UBN2, DLX3, LCE1E, ITGB8, RASEF, CD55, ENPP1,
SLC22A23, ATP6V1B2, MAP3K8, SEC14L1, ABCA3, AGO4, SPDYA, SMPD1, VPS13B, MIF4GD, ANKRD65, FBXO36, SLC38A9, RASA2, MAP3K9, CWH43, MTHFR, BNIP3L, SERPINB4, SOWAHB, CAPN8, GADD45G, RNF224, MLPH, ARRDC4,
DIXDC1, BMP6, CCL5, NPFFR1, WFDC5, WFDC12, CNFN, CDKN2A, SLC39A2, CALB2, SCEL, EPB41L3, H2BC5, DHRS11, GGTLC3, RDH12, SHROOM4, IGSF9B, SHF, PKIB, TSPAN10, TPM1, RHOD, PSG1, RGMA,
VSIG10, MUC20, TMEM238, TSC22D2, SPRR4, PRRG2, PPM1L, CTSL, EZH1, MME, FN3K, OXTR, PHLDA3, CCNA1, COL1A1, SAA1, GLRB, THEMIS2, CREG1, HECTD4, ZBTB43, DMXL1, EFNA3, CDC14A, PLPP3,
CLIC3, ACTBL2, CAMK2N1, ERP27, ACYP2, FHIP1A, IQANK1, CHD2, RASGEF1B, EPS8L2, RHPN1, ZMAT3, TGM1, NCOA2, FBP1, PPL, RAB6B, GPD1L, KDM7A, VSIG10L, SBF1, SRPX2, CLDN7, UBAP1, NIBAN2,
PARD6A, CLSTN3, HSPB8, IGFL4, PLD5, UBR4, MC1R, SGPP2, DNASE1L2, PATJ, SLC50A1, MUC1, ADGRF4, RBP7, PRKN, EPG5, RARRES1, BARX2, KLK8, NDRG4, FGD3, S100A7P3, ST6GALNAC2, GRAMD2A, GOLT1A,
ARHGEF9, EFNA1, SLC35A1, TMEM45B, DSG3, TMEM38A, B4GALNT3, MNMIP1, STRN, GJA5, RNF103, NGEF, ICAM2, NECTIN4, ANKRD22, CERCAM, SEPTIN3, MAML3, RAET1L, FAM135A, KRT78, FAM25A, AMOTL2, ATAD3B, SLC2A12,
GAB2, CRCT1, GJB4, IL18, KCNC3, ASIC3, MAP2, ASB2, SLC67A2, GALNT5, RALGAPA2, ADAP2, CHMP4C, LCE1C, VAV1, CRISPLD2, WWC1, DUSP1, BRWD1, KLK10, CSRNP1, GPR137B, RIT1, STEAP4, CTNS,
GBA1, HSPB1, SLURP1, YPEL4, EMP1, SPINK5, GAST, RNASEL, RNF222, ITGB7, CTSA, PSG6, NAP1L5, MINAR1, APOBEC3H, GFOD2, GPAT3, H2AC4, DSG1, POU2F3, BATF2, IL1RN, SORT1, RUNDC3A, KPNA7,
ATP2B4, SPRR2D, SLC25A45, DSG4, AIF1L, SLC19A3, NCOA3, NWD2, ASAH1, SLC16A14, DSC2, PSG3, SCNN1A, MYRFL, RPS27L, PIK3R3, TMCC1, LTBP3, CALML5, SERPINA3, GPRIN2, TCHH, PRRX2, TTC9, LRRC8B,
POLR2M, GALK1, MAP1LC3A, HS3ST6, TMEM63A, TMEM265, ATP6AP1, CSF2RB, CGN, VPS50, MISP3, ADGRL2, OLFM2, KLK7, DEPP1, NLRP10, OSGIN1, RYR1, CLDN17, GAD1, RAB24, ADAMTS17, NECTIN2, REEP6, PLAG1,
SALL4, GUCY1A1, GLTP, KRT6A, CASTOR1, VPS9D1, FCHSD1, FTL, LZTS3, PDGFD, UPK1B, FAM78A, MYORG, LMX1B, MEOX1, RAPGEFL1, RTKN2, TMEM53, KRT16, IER2, BCAS3, CLTRN, BTG1, SLC15A2, GCNT2,
FNIP2, REEP1, LRRC37B, RALGAPA1, IRAK2, TCHHL1, FBXO6, CCDC9B, CAMK1D, ABHD12B, TRPV1, IFITM10, ELOVL4, JAZF1, CYB5R2, CTXN1, ACVR1C, ASPRV1, NAGK, DAPK2, ATP9A, CEACAM19, PDGFB, GLIPR2, BAMBI,
RSAD2, ZMYND15, LYPD5, KLK13, TMC4, ARHGAP32, ARRB1, CHRNB1, DNAJC6, HSD17B14, KLK5, ZNF418, NLRX1, CSTA, CREBRF, CYB561D1, SLC7A4, TET2, MINDY1, NPDC1, ARHGEF37, SNRK, HAP1, CDC50B, PRR36,
KMT5B, ABCC2, CDKL5, TLE3, E2F2, ATP6V1C2, KLHL31, ANK2, LCE3A, PRDM1, CFLAR, SLC15A1, KRT80, ZFYVE26, TMEM134, ABLIM2, TLCD2, CLCN3, MGAT3, RGS17, HSBP1L1, JHY, NCF2, TTYH1, H1-2,
LMBRD1, LMBR1L, MACROD2, SNX25, KCTD21, XKRX, SLC30A1, CLDN3, CDS1, ENTPD2, KRT79, TMPRSS11E, SAMD10, LRATD2, ULBP1, CLCN5, SPRR2F, LRRC37A3, SPINK7, RNF225, SLC38A7, CYP4F22, SLC17A5, MLIP, NCF4,
GCH1, LRAT, PLCD1, PTCHD4, DUSP2, FURIN, PSG7, RAB5B, ABAT, SYTL2, DAPP1, GPRC5A, GAB4, GAL, MIEF2, IGFBP3, DNAJB1, TMEM217B, PPARD, RAB40C, RASAL2, B3GNT8, SORCS2, KRT72, SETD7,
PDK2, PRRT3, IGFL2, RALGPS1, ABTB2, MAPRE2, PGBD5, CERS3, TMPRSS11F, SMIM14, ELOVL7, KRT13, SLC20A2, CDKN1B, DUOX2, DLX5, TMEM217, ALDH3B2, HOXC13, USP47, CDKN2B, SLC30A2, CLSTN2, PCDHGB4, VWF,
PKN1, PLPP2, ABHD8, DENND1B, KLHDC8B, RRAGD, ATG9B, PODXL, TXNIP, DHRS1, SBSN, GPR157, ANKRD46, UBL3, IVL, SPRR2G, CDK5R1, SLC25A23, GRAMD1C, TMEM125, PLEKHN1, VNN1, TOR2A, HDAC9, GGT2P,
PSG9, PCSK1N, SMPD3, HEBP2, TMC5, ATOSA, ABL2, NIPA1, NPAS1, PCDHGA10, SLC9A9, SPTLC3, ASTL, CDKN1A, ZNF467, ZNF267, PRSS27, PLA2G4E, LRRC37A2, GDA, PCDHGB7, BSPRY, EPHA4, CLIP4, ALOX12B,
IL17RC, NAAA, C1QTNF6, RAB26, SYNJ1, CYP3A5, TINCR, GRHL3, CITED2, TMEM120A, APOBEC3B, MARCKSL1, TCN2, PPP2R2B, GCOM1, ILDR1, KLF11, LYST, SYT8, ZNF426, KLK12, SLC9A7, EEF1A2, KRT77, LYNX1,
SPRR2E, EPHX4, SMIM5, ERG, WSB1, BBOX1, SNCG, SYNGR1, GRB7, LGALSL, FUT2BP, KPRP, AZGP1, MUC15, KIF1C, CHD7, GAS7, ESYT3, RBBP8NL, FAM43A, MAP3K13, SERPINB10, ZSWIM4, LYNX1-SLURP2, CEACAM21,
VAMP2, AK9, TRPV3, SERPINB13, PRR15L, MINDY2, TMPRSS13, SLC44A5, SFXN3, CRYBG2, LEPR, LENG9, TMTC1, PLEKHG1, TNFRSF10B, IL6R, B4GALT4, FNDC4, TSTD1, SYNRG, SEC14L2, TUBB2A, SLAMF7, CHAC1, CEACAM7,
GDPD1, SPINT1, PLA2G4D, SERPINB5, LRRC24, ATL2, STX3, MAPK10, BID, GCNT3, FOXO4, STOX2, LAT2, RAPGEF2, TJP3, FBXO10, ADGRE5, DNAH1, CSTB, TGFBR3L, RAB17, ARID3A, CYP4F3, TOM1

Study: PMC9338292
